Organism: Macaca mulatta
Source: Gene Ontology annotations
Aspect: biological process
Evidence codes: IBA biological aspect of ancestor; IEA electronic annotation; ISS sequence or structural similarity

Genes annotated directly (3):
- PPP1R1B (protein phosphatase 1 regulatory inhibitor subunit 1B): involved in, IBA
- QRFP (pyroglutamylated RFamide peptide): involved in, IBA; IEA
- SOD1 (superoxide dismutase 1): involved in, ISS

Genes annotated directly: involved in, IEA (9):
CNTN1, DRD2, GRM1, GRM6, HTR2C, OPRK1, SLC1A1, TMBIM4, TUBA4A

Further genes annotated to more specific terms (26):
- SEZ6L (seizure related 6 homolog like)
- SEZ6 (seizure related 6 homolog)
- ID2 (inhibitor of DNA binding 2)
- NCOA2 (nuclear receptor coactivator 2)
- ARRB2 (arrestin beta 2)
- USP2 (ubiquitin specific peptidase 2)
- SEZ6L2 (seizure related 6 homolog like 2)
- MC3R (melanocortin 3 receptor)
- NLGN2 (neuroligin 2)
- PUM1 (pumilio RNA binding family member 1)
- BLOC1S6 (biogenesis of lysosomal organelles complex 1 subunit 6)
- EN1 (engrailed homeobox 1)
- DRD4 (dopamine receptor D4)
- CIART (circadian associated repressor of transcription)
- LRRK2 (leucine rich repeat kinase 2)
- APOE (apolipoprotein E)
- CRBN (cereblon)
- SHANK3 (SH3 and multiple ankyrin repeat domains 3)
- INPP5F (inositol polyphosphate-5-phosphatase F)
- OTOP1 (otopetrin 1)
- EGR1 (early growth response 1)
- PAFAH1B1 (platelet activating factor acetylhydrolase 1b regulatory subunit 1)
- SLC30A4 (solute carrier family 30 member 4)
- KCND2 (potassium voltage-gated channel subfamily D member 2)
- DLG4 (discs large MAGUK scaffold protein 4)
- BTBD9 (BTB domain containing 9)

GO term: locomotory behavior
The specific movement from place to place of an organism in response to external or internal stimuli. Locomotion of a whole organism in a manner dependent upon some combination of that organism's internal state and external conditions.
Identifier: GO:0007626
Synonyms: behavior via locomotion; locomotion in response to stimulus; locomotory behavioral response to stimulus; locomotory behaviour; locomotory behavioural response to stimulus
Parent terms: is a behavior
Child terms with annotated genes: adult locomotory behavior (10); locomotory exploration behavior (9); swimming behavior (3); locomotor rhythm (7); walking behavior (1)
